microRNA: gga-miR-1794
Species: Gallus gallus
Database: miRDB v6.0
Method: targets predicted by MirTarget, scored from 50 to 100; a score above 80 is most likely real

Predicted targets, score 80 to 90 (55):
LARP4B PAFAH1B1 SCAF8 KLF7 SLITRK4 PAG1 SLC23A2 TSPAN12 POLL DARS PSME3 LSM14B ADAMTS3 ZMYM4 HSPA9 SOX2 TTC8 GAS7 ONECUT2 OTOA TIAM1 CCDC112 ARHGAP36 HSPA2 BDNF
ATG5 SUB1 UBE2U KIAA1958 PIAS1 TBC1D23 DOCK5 PHF21A CLASP2 NDC80 COMP STARD13 ZNF503 RNF150 LGI2 NRXN1 CDCP1 YOD1 FAM69A ERP44 PTPRT USP1 SGPL1 GRIA4 NUP50
PFN2 ATP6V1H CDIN1 FAM174A ACSL4

Predicted targets, score 90 to 100 (24):
AMMECR1L, ASXL3, ATRN, CDK2AP1, CDK6, ELL, F10, FAM180B, GPR149, HAPSTR1, LYRM1, MLLT3, MRPS33, PCM1, PTPRA, RBM25, SFR1, SRP9, SUPT3H, TBC1D22A, TFAP2C, TMEM55A, WDR43, ZBTB34

Transcript models since retired from RefSeq, score 80 or more (96):
- XM_015287734
- XM_015296783
- XM_004947772
- XM_015294560
- XM_015282141
- XM_015291648
- XM_004949283
- XM_015296788
- XM_015288776
- XM_015278020
- XM_015285406
- XM_015294806
- XM_414379
- XM_015294809
- XM_015278533
- XM_015280448
- XM_015291024
- XM_015281230
- XM_015291646
- XM_004939641
- XM_015295215
- XM_015280698
- XM_015293355
- XM_015300056
- XM_015288780
- XM_015278017
- XM_015277827
- XM_015285403
- XM_015296785
- XM_015280444
- XM_015282613
- XM_015296786
- XM_015296784
- XM_015280450
- XM_004949280
- XM_015278653
- XM_015299657
- XM_015288777
- XM_015280443
- XM_004939934
- XM_015285411
- XM_015288775
- XM_015285407
- XM_015280446
- XM_015278610
- XM_015285409
- XM_015290700
- XM_015294559
- XM_004939933
- XM_015294810
- XM_416699
- XM_015285405
- XM_015285139
- XM_015287271
- XM_015294807
- XM_015280494
- XM_015282854
- XM_004942211
- XM_015295220
- XM_015289832
- XM_015284244
- XM_015280445
- XM_015287398
- XM_015290698
- XM_015297322
- XM_015275703
- XM_004945303
- XM_015279386
- XM_015292124
- XM_004946993
- XM_015278520
- XM_015278612
- XM_004949282
- XM_015282612
- XM_015284690
- XM_015278614
- XM_015296083
- XM_015290701
- XM_004949281
- XM_015285140
- XM_004947774
- XM_004949285
- XM_015294561
- XM_004946990
- XM_015297806
- XM_015279387
- XM_004949286
- XM_015278518
- XM_004946986
- XM_004938382
- XM_417344
- XM_015285137
- XM_015288782
- XM_015282611
- XM_001233410
- XM_015285138
